microRNA set: regulatory T cell differentiation
Species: Homo sapiens
Database: miEAA, miRPathDB GO Biological process mature

microRNAs (2):
hsa-miR-21-5p, hsa-miR-503-3p
